Organism: Homo sapiens
Source: Gene Ontology annotations
Aspect: biological process
Further genes annotated only to more specific terms: 1844
Evidence codes: IEA electronic annotation

Genes annotated directly (1):
- TTC5 (tetratricopeptide repeat domain 5): involved in, IEA

GO term: positive regulation of RNA metabolic process
Any process that activates or increases the frequency, rate or extent of the chemical reactions and pathways involving RNA.
Identifier: GO:0051254
Synonyms: positive regulation of RNA metabolism; up regulation of RNA metabolic process; up-regulation of RNA metabolic process; upregulation of RNA metabolic process
Parent terms: is a positive regulation of macromolecule metabolic process; is a regulation of RNA metabolic process
Regulates: positively regulates RNA metabolic process
Child terms with annotated genes: positive regulation of mitochondrial RNA catabolic process (3); RNA destabilization (194); positive regulation of RNA biosynthetic process (1616); positive regulation of mRNA metabolic process (224); positive regulation of rRNA processing (13); positive regulation of miRNA metabolic process (71)
